# post-transcriptional tethering of RNA polymerase II gene DNA at nuclear periphery

Organism: Arabidopsis thaliana
Source: Gene Ontology annotations
Aspect: biological process
Evidence codes: IBA biological aspect of ancestor

The chromosome organization process in which the DNA sequence containing a gene transcribed by RNA polymerase II is maintained in a specific location at the nuclear periphery even after transcription has been repressed.

Genes annotated directly: involved in, IBA (6):
AT1G10390, AT1G59660, AT1G63540, AT3G14120, EER5, SAR1

Identifier: GO:0000973
Synonyms: posttranscriptional tethering of RNA polymerase II gene DNA at nuclear periphery
Parent terms: is a transcription-dependent tethering of RNA polymerase II gene DNA at nuclear periphery
